Gene set: RASAL1
Species: Homo sapiens
Database: Harmonizome dataset Pathway Commons Protein-Protein Interactions
Description: RAS protein activator like 1 (GAP1 like). The protein encoded by this gene is member of the GAP1 family of GTPase-activating proteins. These proteins stimulate the GTPase activity of normal RAS p21 but not its oncogenic counterpart. Acting as a suppressor of RAS function, the protein enhances the weak intrinsic GTPase activity of RAS proteins resulting in the inactive GDP-bound form of RAS, thereby allowing control of cellular proliferation and differentiation. This particular family member contains domains which are characteristic of the GAP1 subfamily of RasGAP proteins but, in contrast to the other GAP1 family members, this protein is strongly and selectively expressed in endocrine tissues. Alternatively spliced transcript variants that encode different isoforms have been described [provided by RefSeq, Jul 2010] (NCBI Entrez Gene Database, 8437)
Link: http://www.ncbi.nlm.nih.gov/gene/8437
Set type: interacting protein
Association: protein-protein associations from low-throughput or high-throughput protein-protein interaction data
Measurement: association by data aggregation

Genes (4):
HRAS, RPS6KA3, RRAGB, UBC
